Organism: Homo sapiens
Source: miEAA, miRPathDB WikiPathways mature

microRNAs (8):
- hsa-miR-1265
- hsa-miR-199a-5p
- hsa-miR-3171
- hsa-miR-330-5p
- hsa-miR-3619-3p
- hsa-miR-4682
- hsa-miR-6764-3p
- hsa-miR-6824-3p

microRNA set: Phosphodiesterases in neuronal function
